Organism: Mus musculus
Source: Gene Ontology annotations
Aspect: biological process
Evidence codes: ISO sequence orthology; ISS sequence or structural similarity

Genes annotated directly (3):
- Dnm1 (dynamin 1): involved in, ISS; ISO
- Dnm2 (dynamin 2): involved in, ISS; ISO
- Sh3gl2 (SH3-domain GRB2-like 2): involved in, ISO

GO term: vesicle scission
The membrane scission process that is the final step in the formation of a vesicle, leading to separation from its parent membrane. Vesicle scission involves the constriction of a neck-forming protein complex, consisting e.g. of dynamin, around the budded membrane, leading to vesicle closure during its separation from the parent membrane.
Identifier: GO:0099050
Parent terms: is a membrane fission
